Set: MP:0002407 abnormal double-negative T cell morphology
Species: Mus musculus
Database: Enrichr library MGI Mammalian Phenotype 2017
Set type: genes associated with a phenotype

Genes (23):
- Cd3e (CD3 antigen, epsilon polypeptide)
- Lck (lck proto-oncogene, Src family tyrosine kinase)
- Dck (deoxycytidine kinase)
- Bmi1 (Bmi1 proto-oncogene, polycomb ring finger)
- Myb (Myb proto-oncogene, transcription factor)
- Cbl (Cbl proto-oncogene)
- Lcp2 (lymphocyte cytosolic protein 2)
- Vav1 (vav guanine nucleotide exchange factor 1)
- Grap2 (GRB2-related adaptor protein 2)
- Lat (linker for activation of T cells)
- Fasl (Fas ligand)
- Cd247 (CD247 antigen)
- Rag1 (recombination activating 1)
- Malt1 (MALT1 paracaspase)
- Nfkbie (nuclear factor of kappa light polypeptide gene enhancer in B cells inhibitor, epsilon)
- Rag2 (recombination activating gene 2)
- Tcrb (T cell receptor beta chain)
- Stat5b (signal transducer and activator of transcription 5B)
- Tcra (T cell receptor alpha chain)
- Was (Wiskott-Aldrich syndrome)
- Ncaph2 (non-SMC condensin II complex, subunit H2)
- Spi1 (Spi-1 proto-oncogene)
- Rhoh (ras homolog family member H)
